Organism: Homo sapiens
Source: Harmonizome dataset GO Biological Process Annotations 2025
Set type: biological process
Association: gene-biological process associations from curated gene annotations
Measurement: association by literature curation

Genes (18):
- KARS1 (lysyl-tRNA synthetase 1)
- TTBK1 (tau tubulin kinase 1)
- LBP (lipopolysaccharide binding protein)
- TLR4 (toll like receptor 4)
- SPACA3 (sperm acrosome associated 3)
- TREM2 (triggering receptor expressed on myeloid cells 2)
- MMP8 (matrix metallopeptidase 8)
- CEBPA (CCAAT enhancer binding protein alpha)
- TLR6 (toll like receptor 6)
- IL33 (interleukin 33)
- WNT5A (Wnt family member 5A)
- TNIP2 (TNFAIP3 interacting protein 2)
- IRGM (immunity related GTPase M)
- STAP1 (signal transducing adaptor family member 1)
- HSPD1 (heat shock protein family D (Hsp60) member 1)
- CCL3 (C-C motif chemokine ligand 3)
- TAFA3 (TAFA chemokine like family member 3)
- THBS1 (thrombospondin 1)

Set: positive regulation of macrophage activation
Any process that stimulates, induces or increases the rate of macrophage activation. (Gene Ontology, GO_0043032)
Link: http://amigo.geneontology.org/amigo/term/GO:0043032
